# UDP-N-acetylglucosamine biosynthetic process

Organism: Canis lupus familiaris
Source: Gene Ontology annotations
Aspect: biological process
Evidence codes: IBA biological aspect of ancestor; IEA electronic annotation

The chemical reactions and pathways resulting in the formation of UDP-N-acetylglucosamine, a substance composed of N-acetylglucosamine, a common structural unit of oligosaccharides, in glycosidic linkage with uridine diphosphate.

Genes annotated directly (2):
- LOC606974 (UDP-N-acetylhexosamine pyrophosphorylase-like protein 1): involved in, IBA; IEA
- LOC607011 (UDP-N-acetylhexosamine pyrophosphorylase-like protein 1): involved in, IBA; IEA

Genes annotated directly: involved in, IEA (7):
- GNPDA2 (glucosamine-6-phosphate deaminase 2)
- GNPDA1 (glucosamine-6-phosphate deaminase 1)
- GNPNAT1 (glucosamine-phosphate N-acetyltransferase 1)
- GFPT2 (glutamine-fructose-6-phosphate transaminase 2)
- UAP1 (UDP-N-acetylglucosamine pyrophosphorylase 1)
- GFPT1 (glutamine--fructose-6-phosphate transaminase 1)
- PGM3 (phosphoglucomutase 3)

Identifier: GO:0006048
Synonyms: UDP-GlcNAc biosynthesis; UDP-GlcNAc biosynthetic process; UDP-N-acetylglucosamine anabolism; UDP-N-acetylglucosamine biosynthesis; UDP-N-acetylglucosamine formation; UDP-N-acetylglucosamine synthesis
Parent terms: is a UDP-N-acetylglucosamine metabolic process; is a nucleotide-sugar biosynthetic process; is a amino sugar biosynthetic process
